# NONHSAG006197

Organism: Homo sapiens
Source: miEAA, NPInter mature

microRNAs (6):
hsa-miR-320b, hsa-miR-320c, hsa-miR-320d, hsa-miR-330-3p, hsa-miR-331-3p, hsa-miR-4429
